Organism: Homo sapiens
Source: miEAA, GO Annotations indirect mature

microRNAs (102):
hsa-miR-17-5p, hsa-miR-4728-5p, hsa-miR-3158-5p, hsa-miR-6757-5p, hsa-miR-514b-5p, hsa-miR-5681a, hsa-miR-3614-5p, hsa-miR-342-5p, hsa-miR-4692, hsa-miR-450a-1-3p, hsa-miR-4768-3p, hsa-miR-1910-3p, hsa-miR-3913-5p, hsa-miR-124-3p, hsa-miR-6747-5p, hsa-miR-3125, hsa-miR-1205, hsa-miR-4668-5p, hsa-miR-4764-5p, hsa-miR-6511a-5p, hsa-miR-6799-5p, hsa-miR-30b-3p, hsa-miR-4514, hsa-miR-6788-5p, hsa-miR-539-3p,
hsa-miR-149-3p, hsa-miR-4474-3p, hsa-miR-3122, hsa-miR-215-5p, hsa-miR-5572, hsa-miR-6780a-5p, hsa-miR-647, hsa-miR-92a-1-5p, hsa-miR-140-3p, hsa-miR-4457, hsa-miR-6762-3p, hsa-miR-6779-5p, hsa-miR-302f, hsa-miR-3689d, hsa-miR-887-5p, hsa-miR-30c-1-3p, hsa-miR-665, hsa-miR-5047, hsa-miR-597-3p, hsa-miR-493-3p, hsa-miR-7156-3p, hsa-miR-6883-5p, hsa-miR-1827, hsa-miR-3170, hsa-miR-6840-3p,
hsa-miR-6804-5p, hsa-miR-3929, hsa-miR-513c-5p, hsa-miR-192-5p, hsa-miR-4330, hsa-miR-7106-5p, hsa-miR-4433a-3p, hsa-miR-4801, hsa-miR-6500-3p, hsa-miR-1288-5p, hsa-miR-3613-3p, hsa-miR-6893-5p, hsa-miR-6737-5p, hsa-miR-4722-5p, hsa-miR-4478, hsa-miR-4664-5p, hsa-miR-30a-5p, hsa-miR-6812-5p, hsa-miR-449b-3p, hsa-miR-485-3p, hsa-miR-7854-3p, hsa-miR-6859-5p, hsa-miR-604, hsa-miR-6855-5p, hsa-miR-3689a-3p,
hsa-miR-1301-3p, hsa-miR-4710, hsa-miR-4651, hsa-miR-4731-3p, hsa-miR-6513-5p, hsa-miR-4649-3p, hsa-miR-4786-5p, hsa-miR-7-5p, hsa-miR-3064-3p, hsa-miR-5571-5p, hsa-miR-6808-5p, hsa-miR-6819-5p, hsa-miR-6884-5p, hsa-miR-219b-3p, hsa-miR-17-3p, hsa-miR-1184, hsa-miR-7160-5p, hsa-miR-6785-5p, hsa-miR-30c-2-3p, hsa-miR-3689b-3p, hsa-miR-940, hsa-miR-6851-5p, hsa-miR-3916, hsa-miR-1273h-5p, hsa-miR-608,
hsa-miR-485-5p, hsa-miR-3689c

microRNA set: vesicle targeting, to, from or within Golgi (GO:0048199)
